carboxylic acid transmembrane transport (GO:1905039)
Drosophila melanogaster, FlyEnrichr library GO Biological Process 2018

Set type: genes annotated to a Gene Ontology biological process

Genes (41):
Dic4, CG16700, CG13743, JhI-21, sbm, Ncc69, Ctns, CG12531, mnd, CG30394, Dic3, CG1628, CG7888, CG8785, CG1607, CG32079, CG5535, CG1698, CG4476, CG13384, NAAT1, kcc, CG16736, Dic1, List,
path, CG4991, Dic2, CG13248, ChT, mah, CG12773, CG15279, Bmcp, VGAT, polyph, CG7255, acs, CG8850, gb, NKCC
